# daf-12 (Nuclear hormone receptor HR3;Nuclear hormone receptor family member daf-12)

Organism: Caenorhabditis elegans
Source: ChIP-Atlas target genes
Method: ChIP-seq peaks within 1 kb of the transcription start site, averaged over public experiments; at most 1,000 genes are listed

Genes ranked by mean peak score (78):
Y57G11C.8, srz-32, Y80D4G.2, srv-21, C26H9A.3, F39E9.14, C55C3.8, clec-9, Y62E10A.3, clc-23, K08D8.6, Y57G11C.1130, frm-5.2, clec-47, trf-2, K08D8.1, srbc-3, C43G2.3, Y71F9AR.2, acr-12, sre-47, C04F12.7, Y51B9A.5, C03B1.10, fbxa-75,
srh-246, Y1A5A.1, C36E8.6, sdz-19, Y71A12B.12, ZK1053.2, fbxa-32, cka-2, egas-1, srt-28, C24B9.3, usp-14, ugt-24, C49A9.6, srd-43, C41G7.15, str-52, srbc-20, rgs-8.2, rgs-8.1, T13G4.4, K08E7.8, Y50D4B.2, dkf-2, srw-82,
clec-189, R155.3, snf-7, Y8A9A.2, ttc-39B, C32D5.14, asp-19, C53C11.4, snt-5, Y47H10A.4, ttll-9, panl-2, bris-1, ZK1248.17, H41C03.3, Y23H5B.3, oac-12, fmo-2, egg-5, Y43F4A.4, T27A8.7, blmp-1, daf-9, hbl-1, lin-42,
lin-28, apl-1, rnt-1
